basement membrane assembly involved in embryonic body morphogenesis
Caenorhabditis elegans, Gene Ontology annotations

Any basement membrane assembly that is involved in embryonic body morphogenesis.

Identifier: GO:2001197
Parent terms: is a cellular component assembly involved in morphogenesis; is a basement membrane assembly; part of embryonic body morphogenesis
Aspect: biological process
Evidence codes: IMP mutant phenotype

Genes annotated directly (1):
- ten-1 (EGF-like domain-containing protein;Teneurin-1;Tox-GHH domain-containing protein): involved in, IMP PMID:18632986
